Relations of Homo sapiens RBM46 in curated interaction databases, through Pathway Commons

RBM46 interacts with AGR2 (BioGRID) [PMID 30575818]; CHAT (IntAct) [PMID 32814053]; FGFR3 (IntAct) [PMID 32814053]; FOXH1 (IntAct/BioGRID) [PMID 32296183]; GORASP2 (IntAct/BioGRID) [PMID 32296183]; GSN (IntAct) [PMID 32814053]; HRAS (IntAct) [PMID 32814053]; NCL (BioGRID) [PMID 26344197]; RBM47 (BioGRID) [PMID 33961781]; RBPMS (IntAct/BioGRID) [PMID 21516116, 31515488]; RBPMS2 (IntAct/BioGRID) [PMID 32296183]; TARDBP (IntAct) [PMID 32814053].